generation of mature 3'-end of 5S rRNA generated by RNA polymerase III
Saccharomyces cerevisiae S288C, Gene Ontology annotations

The removal of extra uridine residues from the 3' end of a 5S pre-rRNA generated by transcription by RNA polymerase III to generate the mature 3'-end.

Identifier: GO:0002107
Parent terms: is a maturation of 5S rRNA; is a rRNA 3'-end processing
Aspect: biological process
Evidence codes: IMP mutant phenotype

Genes annotated directly (1):
- RNH70 (Rnh70p): involved in, IMP PMID:10716935
